Gene list: CRX
Species: Mus musculus
Database: Enrichr library JASPAR PWM Mouse 2025
Set type: genes with a predicted binding motif of a transcription factor near the promoter
Resource: https://jaspar.elixir.no/

Genes (641):
Abca4, Abhd11, Abhd12, Ablim2, Acad10, Acd, Ackr3, Adam20, Adam7, Adamdec1, Adamts20, Afm, Agmo, Agr2, Ak8, Akap14, Aknad1, Aldh1a1, Alyref, Ang, Angel2, Ankrd31, Ankrd37, Anks4b, Apoa2,
APOBEC3H, Apol7a, Aqp8, Arb2a, Arhgap28, Arhgap29, Arl15, Arl4d, Armcx3, Artn, Atf7ip, Atg13, Atl3, Atp8b4, B3galt9, B3gnt5, Bace1, Banf2, Bcl11b, Bcl2a1a, Bex4, Bmper, Brdt, Brinp3, BTN3A1,
C8a, Camkv, Caml, Canx, Ccdc172, Ccdc178, Ccdc78, CCL21, Ccm2, Cct4, Cd300lf, Cdc14a, Cdc5l, Cdca7l, Cdh10, Cdh26, Cdk10, Cdk2ap1, Cela3a, Cenpa, Cep57l1, Ces1g, CES2, Ces5a, Cfap410,
Chia1, Chordc1, Cipc, Cish, Cldn10, CLDN34, Clec2d, Clhc1, Clvs1, Cntnap2, Commd5, Cops2, Cops6, Cplx3, Cplx4, Crb1, CRIPTO3, Crybb2, Crygc, Cst3, Csta1, Ctcf, Ctps2, Cul1, Cwc22,
Cxxc5, Cylc1, Cyp17a1, CYP2A7, CYP3A5, CYP4F12, Dbr1, Dcn, Dcun1d5, Ddx3y, Defa6, DEFB113, DEFB124, DEFB132, Depdc7, Dgkb, Dlc1, Dmtn, Dnaaf10, DNAH7, Dram1, Dspp, Dthd1, Dtx2, Dusp28,
Dync2h1, DYNLT1, Dysf, Ear3, Eci2, Eef2, Eif1ax, Elane, Elmo3, Emp1, En1, Eno1, Epyc, Erbb3, Ergic3, Eri3, Ern2, Esrrb, Fabp2, Fam111a, Fam181a, Fam240b, FAM9B, Fancd2, Fate1,
Fbxo27, Fgf10, Fgl2, Flg2, Fmnl3, Fmo4, Foxj3, Fpr1, Fpr2, Frrs1, Fsbp, Ftsj1, Gabra6, Gabrr3, Gal3st3, Gbp6, Gcnt1, Gimap1, Gnat3, Gngt1, Gnpnat1, Gnptab, Gpatch2, Gpr141, Gpr161,
Gpr65, Gpx3, Gsdmc, Gulp1, Gzmb, Gzmk, H2ab2, H2ac4, H2al3, H2bc13, Havcr1, Havcr2, Hbq1a, Hck, Hcst, Hnrnpc, Homer1, Hormad2, Hoxb4, Hprt1, Hsd3b1, Idi2, Ier3ip1, Ifi211, Ifna7,
Ift56, Ift88, Igsf10, Il11ra1, Il1rap, Il1rl1, Il31, Isca1, Isl1, Itpa, Jcad, Jkamp, Kansl1, Katna1, Kcna1, Kcnk2, Kdm4c, KHDC1L, KIAA0586, Kif14, Klk1, Klrb1, Klrc1, Knl1, Knstrn,
KRABD1, Krt40, KRT6C, KRTAP10-11, KRTAP13-3, Krtap3-3, KRTAP4-3, KRTAP4-5, L3mbtl3, Larp4, Lgals3, Lgals8, Lipf, Lnx1, Lrrc10, Lrrc19, Lrrc40, Lrrc43, Lrrc59, Lrrtm2, Lsg1, Ly6l, LY6S, Lyg2, Lyve1,
Mab21l1, Mageb5, Mageb6-ps, MAGEC3, Map3k19, Mapkap1, MBD3L5, Mcts1, Mdc1, Med9, Mfhas1, Mindy4, Mlip, Mmp13, Mmp8, Mospd2, Mpp3, Mrgprx1, Mrpl30, Mrpl35, Mrpl38, MS4A6A, Msantd5, Mt3, Mtfr2,
Myh15, Naa30, Naif1, Nap1l1, Napg, Nat8, Nbdy, Nbeal1, Ndst4, Neu3, Neurl3, Nicn1, Nkap, Nlrp1a, Nlrp4e, Nlrp9b, Nox4, Npffr2, Npr2, Nr6a1, Nrbp1, NT5C1B-RDH14, Nt5dc1, Nudt16, Nup205,
Nupr1, Nupr2, Nxpe4, Nxt2, Odam, Ogdhl, Ogfr, Or10a3, OR10AG1, OR10G2, Or10g9, OR10K1, Or10q1, Or10v1, Or10w1, Or10x1, Or10z1, OR14A2, OR14C36, Or1j1, Or1m1, Or1n1, OR2A1, Or2a12, Or2a14,
Or2a5, Or2ag2, OR2AK2, OR2AP1, Or2h1, Or2i1, OR2T5, OR4A16, Or4a47, Or4b1, Or4c11, Or4c12, Or4c15, OR4C16, OR4C46, OR4C6, Or4d10, Or4d11, Or4f17, Or4k5, Or4n5, Or51a7, Or51b4, Or51f1, Or56a3,
Or56a4, Or56b1, Or5a1, Or5al1, Or5b3, Or5d14, Or5d18, Or5d3, OR5F1, OR5H15, OR5K4, Or5m11, Or5m9, OR5P2, OR5P3, OR5T2, Or5v1, OR5W2, Or6a2, Or6c1, Or6c70, Or6c74, Or6c76, Or6k3, OR7A17,
OR7E24, OR7G1, OR7G2, OR7G3, Or8b12, Or8d1, Or8d2, OR8G3, OR8G5, OR8H3, Or8j3, Or8k3, OR8U1, Or8u3, Or9i1, Or9k2, Osbpl11, Oxgr1, P2ry14, Pabir3, Pabpn1, Pasd1, Pcbp2, Pcdha4, Pcdhb4,
Pcdhga6, Pcdhga8, Pdcd2, Pfkfb1, Pfkp, Pglyrp1, Phf6, Phyh, Pi4k2b, Pik3c2g, Pikfyve, Plxna2, Pm20d1, Pmel, Pmpcb, Polr1b, Polr1e, Polr3b, Popdc3, Pot1a, Potefam1, Pparg, Pphln1, Ppp1r9a, PRAMEF7,
Prl, Prph2, Prps1l1, Prr18, Prss2, Prss48, Psca, Psen1, Pskh1, Tep1, Ptgr2, Ptrhd1, Pmp22, Rab2a, Raly, Ramac, Rangrf, Rap2c, Rb1cc1, Rbm12b1, Rbm25, RBMY1D, Rc3h2, Rdh16, Rec114,
REG1B, Rest, RGL4, Rnase12, Rnf19a, Robo4, Rpgrip1, Rpl29, Rpl3l, Rplp1, Rprml, Rps27a, Rsph4a, Runx2, Rxfp1, S100a9, Samhd1, Sap18, Sap30bp, Saraf, Sbds, Scn8a, Scpppq1, Sell, Senp7,
Serinc4, Serpina1f, SERPINA3, SERPINB1, Serpinb2, SERPINB3, Serpinb9, Serpine3, Serpini2, SETSIP, Sfpq, Sftpc, Sh3bgrl, Sh3yl1, Shmt1, Shprh, Sirpb1a, Slc13a1, Slc17a3, Slc1a3, SLC22A9, Slc24a4, Slc25a17, Slc34a2, Slc35d2,
Slc38a1, Slc39a12, Slc3a1, Slc46a1, SLC60A2, Slc9b1, SLCO1A2, SLCO1B1, SLCO6A1, SLFN12L, Slu7, Smarcad1, Smim40, Snrnp25, Snrnp35, Snrpc, Snrpn, Snx21, Snx3, Snx32, Sorbs2, Spaca9, Spag11a, Spam1, Spart,
Spata17, Spcs3, SPDYE21, SPIN2B, Spop, Sprn, Sptbn2, Srfbp1, Srp54a, Srsf11, Ssu72, SSX4B, Steap3, Stk35, Ston2, Sulf1, Sult2a1, Susd5, Sycp3, Syndig1, TAAR8, Tab1, Taf6l, TAS2R10, TAS2R13,
TAS2R14, Tas2r146-ps1, TAS2R7, Tceal1, Tceal6, Tchhl1, TCL1B, TCP10L, TCP11X1, Tecrl, Ten1, Terf1, Thyn1, Timm9, Tle5, Tm9sf4, Tmco4, Tmeff2, Tmem106b, Tmem126b, TMEM191B, Tmem47, Tmem9, Tmt1a, TNFRSF10D,
Tnfrsf18, Tnn, Top2a, TP53BP2, Tpm4, Trim13, Trim38, Trim5, Trir, Trp53inp2, Tspyl4, Ttc9c, Ttl, Txndc8, Tyw1, Ubac2, Ubl4a, Ubp1, Ubqln2, Uggt2, Ugt1a6a, Ugt1a7c, Ugt2a2, Umod, Upb1,
Upk3bl, Uqcrb, Uros, Usp21, Usp48, Usp49, UTP14C, VN1R4, VN1R5, Vrtn, Vtn, Wdr17, Wdr31, Wdr33, Wdr36, Wipi2, Wnt10b, Wtap, Xrcc2, Xylb, Ythdc2, Zcchc10, Zcchc12, Zcrb1, Zdhhc12,
Zfp143, Zfp212, Zfp296, Zfp474, Zfp57, Zfp62, ZNF34, ZNF429, ZNF44, ZNF561, ZNF582, ZNF724, ZNF780A, ZNF845, Znhit2, Znrf1
